# Iho1 (interactor of HORMAD1 1)

Organism: Mus musculus
Source: TransmiR v3, ChIP-seq

Level 1: binding at a predicted promoter (1):
- mmu-mir-101c
